Cell type: FOXP3+ natural regulatory T (Treg) cell, Blood
Species: Homo sapiens
Database: CellMarker 2.0
Cell Ontology: CL:0000792
Papers: Human treg cells are characterized by low/negative CD6 expression. Cytometry. Part A : the journal of the International Society for Analytical Cytology 2014 (PMID 25088497)
Tissue: Blood
Condition: normal

Marker genes (3):
- CD4 (CD4 molecule): experiment (PMID 25088497)
- CD6 (CD6 molecule): experiment (PMID 25088497)
- IL2RA (interleukin 2 receptor subunit alpha): reported as CD25; experiment (PMID 25088497)
